Organism: Homo sapiens
Source: Harmonizome dataset TargetScan Predicted Conserved microRNA Targets
Set type: microRNA
Association: target gene-microRNA associations predicted using conserved miRNA seed sequences
Measurement: association by computational motif search

Genes (107):
LIN7C, MFAP3L, SETD3, TRIP11, QSER1, TEP1, TASL, ERBB4, ZNF445, AMOT, ELP1, KPNA3, PIP4K2B, BRK1, SLC2A4, SPAST, ETV5, IL22RA2, LRP4, HS6ST3, SLAIN2, STAG1, EIF4E, CLIP4, IGF1,
TSTD2, NAA50, TENT5A, APBB2, XPO5, COL7A1, REPIN1, ARK2C, HTRA2, GNPTAB, RBM15B, LMNB2, SUFU, CHEK1, PLPP3, NETO1, APOO, ALKBH5, DCUN1D4, KCTD5, RPRD2, YPEL1, TPD52, CPLX2, LSM12,
TRIM9, DCAF12, NDST1, CUL2, SDHC, ADCYAP1, CALD1, SNRK, CELF3, EIF2S1, EBF3, MCAM, MEGF9, POFUT1, SOX4, SPTY2D1, HLF, NMNAT2, CYTH1, NAV3, RUNX1T1, TWIST1, ANKRD52, PKNOX1, SORL1,
CASK, DNAJB9, DLGAP4, SMC1A, ANK1, ZNF282, RXRA, PAPPA, SPATA2, VSIR, BRAP, PEAK1, CBARP, ZNF609, RARG, NFYA, CCDC6, TAOK1, CBX5, PPARGC1B, PHF21A, FOXP2, FBXL20, MMP16, MEX3A,
USP46, PCDH19, FMNL3, RASSF8, TENM1, ZKSCAN2, TNRC6B

Gene set: hsa-miR-1251
microRNA 1251. microRNAs (miRNAs) are short (20-24 nt) non-coding RNAs that are involved in post-transcriptional regulation of gene expression in multicellular organisms by affecting both the stability and translation of mRNAs. miRNAs are transcribed by RNA polymerase II as part of capped and polyadenylated primary transcripts (pri-miRNAs) that can be either protein-coding or non-coding. The primary transcript is cleaved by the Drosha ribonuclease III enzyme to produce an approximately 70-nt stem-loop precursor miRNA (pre-miRNA), which is further cleaved by the cytoplasmic Dicer ribonuclease to generate the mature miRNA and antisense miRNA star (miRNA*) products. The mature miRNA is incorporated into a RNA-induced silencing complex (RISC), which recognizes target mRNAs through imperfect base pairing with the miRNA and most commonly results in translational inhibition or destabilization of the target mRNA. The RefSeq represents the predicted microRNA stem-loop. [provided by RefSeq, Sep 2009] (NCBI Entrez Gene Database, 100302289)
Link: http://www.targetscan.org/cgi-bin/targetscan/vert_70/targetscan.cgi?mirg=hsa-miR-1251
